Organism: Homo sapiens
Source: Harmonizome dataset TargetScan Predicted Conserved microRNA Targets
Set type: microRNA
Association: target gene-microRNA associations predicted using conserved miRNA seed sequences
Measurement: association by computational motif search

Genes (160):
RIC8B, LAMTOR3, TMEM170B, CREG1, GDF11, FARP1, NKRF, TIPARP, TSTD2, TSC22D2, TMC1, GAGE1, CORIN, TEX36, FBXO11, IGF2BP2, PDCD2, NUP153, R3HDM1, RAB39B, DPP8, PLEKHG4, CHTF8, PARP8, VPS53,
HCN4, TNRC6C, TEAD3, ADAM22, NFIB, TENT4A, MB21D2, RAD23B, MAPK10, SENP6, GRIA4, PPP1CB, OCIAD1, PFKFB4, NXT2, TXLNB, AHNAK, PAX8, SLC8A1, FGF7, PPM1A, MLN, UBASH3B, STRA6, DBX2,
FUBP1, GNG12, CCND1, CEP63, TTC21B, RAD9A, CLDN19, PLEKHA8, BPTF, MICOS10, SPTBN1, MRPS25, GABBR2, NRP2, PPP3R1, BNC2, PDIA6, BEND3, ARL3, TOB2, DUSP19, CDK19, BOLL, PIK3R3, ABHD13,
SLC44A5, POU2F1, NOCT, ZC3H12C, ITSN1, RNF31, RNF41, RAD51D, ZDHHC2, DGKI, ANGEL1, CAPN6, FAM78A, MAP3K9, MSTO1, BCL11A, SPEG, ZC2HC1C, GDNF, ETF1, RALGPS1, LIMD2, CREBL2, LSM12, PXN,
SHANK3, ZNF24, TRHDE, PITPNM3, ZFAND5, FBXL20, TMOD1, KIAA1755, VAT1, STN1, SNTB2, RAP1GDS1, HTR4, ZFHX2, RICTOR, TSPAN33, PTPRB, SYP, NRARP, TMEM164, C1orf21, TANGO6, SENP1, ARF3, PXMP4,
NCDN, SEC62, SLC6A17, RPL22, AREL1, PURB, MAPK1, PACS1, LRCH1, KCNQ3, SUSD6, C2orf68, SLC22A23, RBM8A, EDNRB, EMX1, DDHD1, CHL1, STK16, LARP1, MKNK1, CREBZF, ELL2, PCGF3, ARMH3,
FGF12, TANC2, CELF3, SKI, RLIM, CYB5B, ZDHHC9, ATP13A3, UBFD1, RSBN1

Gene set: hsa-miR-1287
microRNA 1287. microRNAs (miRNAs) are short (20-24 nt) non-coding RNAs that are involved in post-transcriptional regulation of gene expression in multicellular organisms by affecting both the stability and translation of mRNAs. miRNAs are transcribed by RNA polymerase II as part of capped and polyadenylated primary transcripts (pri-miRNAs) that can be either protein-coding or non-coding. The primary transcript is cleaved by the Drosha ribonuclease III enzyme to produce an approximately 70-nt stem-loop precursor miRNA (pre-miRNA), which is further cleaved by the cytoplasmic Dicer ribonuclease to generate the mature miRNA and antisense miRNA star (miRNA*) products. The mature miRNA is incorporated into a RNA-induced silencing complex (RISC), which recognizes target mRNAs through imperfect base pairing with the miRNA and most commonly results in translational inhibition or destabilization of the target mRNA. The RefSeq represents the predicted microRNA stem-loop. [provided by RefSeq, Sep 2009] (NCBI Entrez Gene Database, 100302133)
Link: http://www.targetscan.org/cgi-bin/targetscan/vert_70/targetscan.cgi?mirg=hsa-miR-1287
